Set: TG(14:0/20:4(8Z,11Z,14Z,17Z)/20:1(11Z))
Species: Homo sapiens
Database: Harmonizome dataset HMDB Metabolites of Enzymes
Link: http://www.hmdb.ca/metabolites/HMDB42822
Set type: metabolite
Association: protein-metabolite associations by manual literature curation
Measurement: association by literature curation

Genes (34):
- PNPLA4 (patatin like domain 4, phospholipase and triacylglycerol lipase)
- PLB1 (phospholipase B1)
- LIPF (lipase F, gastric type)
- APOE (apolipoprotein E)
- APOB (apolipoprotein B)
- CES1 (carboxylesterase 1)
- CPT1A (carnitine palmitoyltransferase 1A)
- MOGAT1 (monoacylglycerol O-acyltransferase 1)
- CD36 (CD36 molecule (CD36 blood group))
- APOA4 (apolipoprotein A4)
- MTTP (microsomal triglyceride transfer protein)
- MOGAT2 (monoacylglycerol O-acyltransferase 2)
- CEL (carboxyl ester lipase)
- LIPC (lipase C, hepatic type)
- APOC3 (apolipoprotein C3)
- LIPG (lipase G, endothelial type)
- MGLL (monoglyceride lipase)
- APOA1 (apolipoprotein A1)
- CETP (cholesteryl ester transfer protein)
- MOGAT3 (monoacylglycerol O-acyltransferase 3)
- PNLIP (pancreatic lipase)
- SLC27A1 (solute carrier family 27 member 1)
- PNLIPRP1 (pancreatic lipase related protein 1)
- CPT1B (carnitine palmitoyltransferase 1B)
- PNPLA3 (patatin like domain 3, 1-acylglycerol-3-phosphate O-acyltransferase)
- LPL (lipoprotein lipase)
- P4HB (prolyl 4-hydroxylase subunit beta)
- LIPA (lipase A, lysosomal acid type)
- DGAT2 (diacylglycerol O-acyltransferase 2)
- DGAT1 (diacylglycerol O-acyltransferase 1)
- LIPE (lipase E, hormone sensitive type)
- CPT2 (carnitine palmitoyltransferase 2)
- APOA5 (apolipoprotein A5)
- PNLIPRP2 (pancreatic lipase related protein 2 (gene/pseudogene))
